MP:0008186 increased pro-B cell number
Mus musculus, Enrichr library MGI Mammalian Phenotype 2017

Set type: genes associated with a phenotype

Genes (28):
- Blnk (B cell linker)
- Btk (Bruton agammaglobulinemia tyrosine kinase)
- Cd72 (CD72 antigen)
- Cd79a (CD79A antigen (immunoglobulin-associated alpha))
- Cd79b (CD79B antigen)
- Cdh17 (cadherin 17)
- Cyld (CYLD lysine 63 deubiquitinase)
- Dck (deoxycytidine kinase)
- Ets1 (Ets proto-oncogene 1, transcription factor)
- Fbxo7 (F-box protein 7)
- Fes (Fes proto-oncogene, tyrosine kinase)
- Flt3 (FMS-like tyrosine kinase 3)
- Igh-J (immunoglobulin heavy chain, joining region)
- Ighm (immunoglobulin heavy constant mu)
- Igll1 (immunoglobulin lambda-like polypeptide 1)
- Ikzf1 (IKAROS family zinc finger 1)
- Il2 (interleukin 2)
- Kmt2a (lysine (K)-specific methyltransferase 2A)
- Nfkbia (nuclear factor of kappa light polypeptide gene enhancer in B cells inhibitor, alpha)
- Pgm3 (phosphoglucomutase 3)
- Pik3r1 (phosphoinositide-3-kinase regulatory subunit 1)
- Plcg2 (phospholipase C, gamma 2)
- Rag1 (recombination activating 1)
- Runx1 (runt related transcription factor 1)
- Tac4 (tachykinin 4)
- Tnfrsf11b (tumor necrosis factor receptor superfamily, member 11b (osteoprotegerin))
- Trp53 (transformation related protein 53)
- Tshr (thyroid stimulating hormone receptor)
